Organism: Mus musculus
Source: miEAA, GO Annotations indirect mature

microRNAs (42):
mmu-miR-122-5p, mmu-miR-129-1-3p, mmu-miR-129-2-3p, mmu-miR-136-5p, mmu-miR-149-5p, mmu-miR-17-5p, mmu-miR-1896, mmu-miR-19b-3p, mmu-miR-24-3p, mmu-miR-26a-5p, mmu-miR-26b-5p, mmu-miR-28b, mmu-miR-28c, mmu-miR-296-5p, mmu-miR-3064-5p, mmu-miR-3085-3p, mmu-miR-30e-5p, mmu-miR-3110-3p, mmu-miR-324-3p, mmu-miR-329-3p, mmu-miR-340-5p, mmu-miR-342-3p, mmu-miR-3470a, mmu-miR-3473c, mmu-miR-362-3p,
mmu-miR-377-3p, mmu-miR-425-5p, mmu-miR-466d-5p, mmu-miR-466f-3p, mmu-miR-466i-5p, mmu-miR-466k, mmu-miR-466l-5p, mmu-miR-466q, mmu-miR-467f, mmu-miR-488-5p, mmu-miR-509-5p, mmu-miR-5101, mmu-miR-5133, mmu-miR-669c-3p, mmu-miR-694, mmu-miR-707, mmu-miR-7b-5p

microRNA set: L-amino acid transport (GO:0015807)
